Organism: Homo sapiens
Source: Gene Ontology annotations
Aspect: molecular function
Evidence codes: EXP inferred from experiment; IEA electronic annotation; TAS traceable author statement

Genes annotated directly (1):
- SLC25A11 (solute carrier family 25 member 11): enables, TAS PMID:1457818; EXP PMID:25637873; IEA

GO term: oxoglutarate:malate antiporter activity
Enables the transfer of a solute or solutes from one side of a membrane to the other according to the reaction: oxoglutarate(out) + malate(in) = oxoglutarate(in) + malate(out).
Identifier: GO:0015367
Synonyms: 2-oxoglutarate/malate carrier protein
Parent terms: is a alpha-ketoglutarate transmembrane transporter activity; is a malate transmembrane transporter activity; is a antiporter activity
